GO term: xylosyl alpha-1,3-xylosyltransferase activity
Species: Xenopus laevis
Database: Gene Ontology annotations
Description: Catalyzes the reaction: UDP-alpha-D-xylose + [protein with EGF-like domain]-3-O-(alpha-D-xylosyl-(1->3)-beta-D-glucosyl)-L-serine = UDP + [protein with EGF-like domain]-3-O-(alpha-D-xylosyl-(1->3)-alpha-D-xylosyl-(1->3)-beta-D-glucosyl)-L-serine. The enzyme, found in animals and insects, is involved in the biosynthesis of the alpha-D-xylosyl-(1->3)-alpha-D-xylosyl-(1->3)- beta-D-glucosyl trisaccharide on epidermal growth factor-like (EGF- like) domains.
Identifier: GO:0140560
Parent terms: is a UDP-xylosyltransferase activity
Aspect: molecular function
Evidence codes: IEA electronic annotation

Genes annotated directly (1):
- xxylt1.S (xyloside xylosyltransferase 1 S homeolog): enables, IEA
